Organism: Homo sapiens
Source: Harmonizome dataset InterPro Predicted Protein Domain Annotations
Set type: protein domain
Association: protein-protein domain associations by sequence similarity to domain signatures
Measurement: association by computational motif search

Genes (55):
- BRCA1 (BRCA1 DNA repair associated)
- CBL (Cbl proto-oncogene)
- COMMD3-BMI1 (COMMD3-BMI1 readthrough)
- COP1 (COP1 E3 ubiquitin ligase)
- DTX2 (deltex E3 ubiquitin ligase 2)
- IRF2BP1 (interferon regulatory factor 2 binding protein 1)
- LNX1 (ligand of numb-protein X 1)
- LNX2 (ligand of numb-protein X 2)
- MKRN1 (makorin ring finger protein 1)
- MKRN2 (makorin ring finger protein 2)
- MKRN3 (makorin ring finger protein 3)
- PCGF1 (polycomb group ring finger 1)
- PCGF2 (polycomb group ring finger 2)
- PCGF3 (polycomb group ring finger 3)
- PCGF5 (polycomb group ring finger 5)
- PCGF6 (polycomb group ring finger 6)
- PEX2 (peroxisomal biogenesis factor 2)
- RAD18 (RAD18 E3 ubiquitin protein ligase)
- RAG1 (recombination activating 1)
- RING1 (ring finger protein 1)
- RNF112 (ring finger protein 112)
- RNF114 (ring finger protein 114)
- RNF138 (ring finger protein 138)
- RNF146 (ring finger protein 146)
- RNF170 (ring finger protein 170)
- RNF187 (ring finger protein 187)
- RNF2 (ring finger protein 2)
- RNF20 (ring finger protein 20)
- RNF207 (ring finger protein 207)
- RNF213 (ring finger protein 213)
- RNF40 (ring finger protein 40)
- RNF41 (ring finger protein 41)
- SH3RF1 (SH3 domain containing ring finger 1)
- SH3RF2 (SH3 domain containing ring finger 2)
- SH3RF3 (SH3 domain containing ring finger 3)
- TOPORS (TOP1 binding arginine/serine rich protein, E3 ubiquitin ligase)
- TRAF2 (TNF receptor associated factor 2)
- TRAF4 (TNF receptor associated factor 4)
- TRAF5 (TNF receptor associated factor 5)
- TRIM15 (tripartite motif containing 15)
- TRIM21 (tripartite motif containing 21)
- TRIM27 (tripartite motif containing 27)
- TRIM3 (tripartite motif containing 3)
- TRIM36 (tripartite motif containing 36)
- TRIM45 (tripartite motif containing 45)
- TRIM46 (tripartite motif containing 46)
- TRIM56 (tripartite motif containing 56)
- TRIM64 (tripartite motif containing 64)
- TRIM64B (tripartite motif containing 64B)
- TRIM65 (tripartite motif containing 65)
- TRIM67 (tripartite motif containing 67)
- TRIM73 (tripartite motif containing 73)
- TRIM74 (tripartite motif containing 74)
- TRIM77 (tripartite motif containing 77)
- TRIM9 (tripartite motif containing 9)

Gene set: Zinc finger, C3HC4 RING-type
Link: https://www.ebi.ac.uk/interpro/entry/IPR018957
